Disease: Branchial Cleft Anomalies
Species: Rattus norvegicus
Database: Rat Genome Database disease ontology annotations
Identifier: DOID:9003438
Parent terms: is a Pharyngeal Diseases; is a Craniofacial Abnormalities
Evidence codes: ISO sequence orthology

Genes annotated directly (1):
- Kmt2d (lysine methyltransferase 2D): ISO from ClinVar PMID:22126750
